Organism: Homo sapiens
Source: Enrichr library Rummagene signatures
Set type: gene sets mined from supplementary tables of open-access papers
Resource: https://rummagene.com/

Labelled up (292):
CHGA, IFNA4, KCNK10, FGF9, CTNNA2, PRDM14, MKRN3, GFI1, DOCK4, MSMB, HAS2, ACOX2, PRG3, TMEM156, WNT7A, TRIM36, ST18, HTR7, PSG3, LPXN, TAPT1, LMO3, SOX9, IL33R, IL13RA2,
TRIB2, SLC25A31, ADAM19, CXCL1, APOBEC3D, RNASE1, TAGLN3, GLDC, MOBP, FEZF2, NRP1, NAP1L2, IFNA8, PSG6, BUD31, APOBEC3G, SCN1B, PNMA2, TNFSF15, KIT, STX1A, PIWIL1, FOXG1, TLR8, MMP17,
CDHR2, OR2C1, DEFB4B, ATP4A, GNG11, CRISP1, GPR19, FLT4, DYNC1I1, PSG4, IFNA16, DEFB4A, TERT, CHGB, SMPX, GABRA1, TFDP1, C1QTNF1, KCNK3, IFNA7, ESM1, PSG9, ITPKA, PEG3, DUSP6,
LIMCH1, SNAP91, TFDP3, CCNJL, ARHGAP24, ANPEP, TFPI, PLA2G3, TPH1, SLC6A15, EXOC6B, NME5, G0S2, CD80, EFCAB6, CXCL5, KCNJ8, KIAA1549L, TOX3, ANO1, COL26A1, ETV2, KCNA5, REEP2, ADCYAP1R1,
CXCL6, ANK3, NAV3, CEACAM5, KCNK7, INHBA, IFNA10, RBP4, ASTN1, MMP1, CXCR4, CFHR1, USH1C, PCP4, PLEKHS1, PCDH9, NTRK3, FNDC8, RETN, SATB1, ADAM8, GPR18, SH2D2A, HPN, AURKC,
DIRAS2, EN2, LDB3, ZEB1, DBH, APOBEC3F, TLR4, H2BC13, IFNA14, SPP1, TMEM158, CHRNA3, GFAP, PCDH8, STC1, HSD11B1, ATP1A2, ETV1, SCN2A, ANGPTL4, GALR2, DHRS9, BMP7, SCG5, SYNE3,
SYT1, FAM174B, ITGA2, DNAJA4, TAAR5, KCNAB3, ETV4, SPINK1, DUSP4, CGA, SNAP25, APOBEC3H, RCAN2, ASIC4, OR2B6, PDE2A, ADGRA2, PFKFB1, BEX1, SLCO4A1, PSG1, GRIN2A, RUBCNL, NMNAT2, EVI2A,
GLRX, DLGAP2, CMKLR1, NTM, CEACAM7, ZDHHC11, HS3ST3B1, KIF5A, CFAP69, PELI2, CPA2, IGF2, RDH5, MAGEH1, ZDHHC11B, UGT8, MGAT4A, MMD, GPR37, ITGBL1, SEMA3A, NALF2, IFNA6, CEL, CXCL2,
A2M, MAPK10, GPR4, NR4A3, CCR6, TRIM2, SCG3, DCBLD2, NOL4, PLA2G4C, CALB1, LAPTM5, BEX2, PSG7, CSF2RA, DEFA5, PLAU, CSN2, HBEGF, LRCH1, PLAT, LAG3, HEY1, ETV5, IFNA21,
CDK5R1, MMP10, GRM1, SLIT1, MCF2, MMP9, MMP11, CLSTN2, ALPP, EMP1, IL1R2, VEGFC, KCNH2, ANKRD34C, FABP3, FMNL2, APOBEC3B, IL36A, TRIM45, SIGLEC15, TBX3, DNM3, CEACAM6, CEACAM1, MYF6,
IFNA1, AMBP, PTGS2, CXCL3, DNMBP, CSF3, CTNND2, PTX3, PPBP, RRAGD, PRL, KCNJ13, APOD, IFNA13, IFNA5, IFNA2, ST3GAL6, IFNA17, MLXIPL, MAP4K1, RELN, ARL4C, KCNC1, GABRA3, ERC2,
ALPI, CEND1, KIF5C, ALPG, CYP27B1, NRCAM, TGM2, PLPPR1, DDX6, SPRY2, RTN1, SLCO5A1, CFHR2, SORL1, ITGB2, PSG8, ALDH8A1

Gene set: PMC4790111-NIHMS761377-supplement-2.xlsx-Genesets Danis Et Al1 16-KRAS 600 UP V1 UP
Study: PMC4790111
